# abnormal circulating bilirubin level

Organism: Mus musculus (genes given as human orthologs)
Source: Harmonizome dataset MPO Gene-Phenotype Associations
Set type: phenotype
Association: gene-phenotype associations from phenotyping studies of knockout mice
Measurement: association by various assays depending on phenotype

any anomaly in the concentration in the blood of the bile pigment bilirubin, normally found in the liver and in red blood cells (Mammalian Phenotype Ontology, MP_0001569)

Genes (51):
BBS5 ATP8B1 C5AR2 SPNS2 ANK1 NR1H4 UNC93B1 KCNE2 ABCC2 ABCG2 SPTA1 ABCB4 ADD2 PFKM GNB1L SIK3 ABCC3 PSPH AGL FECH ZDHHC13 HNF1A SLCO1B3 NFE2L2 PKLR
IL2 ZBTB20 WWOX HADHA HNF4A DEGS1 ENTPD5 RDX LAMA4 PITPNA LDHA ATP11C BBS4 CHD7 SPTB C3 HK1 PRKAG1 CMTM6 PRKAB1 PIK3C2A FAH RASA3 CBX6 FBXO7
GPI

Link: http://www.informatics.jax.org/searches/Phat.cgi?id=MP:0001569
